16024625-SuppTable2a
Homo sapiens, Harmonizome dataset GeneSigDB Published Gene Signatures

Study: PMID:16024625
Link: http://genesigdb.org/genesigdb/signaturedetail.jsp?signatureId=16024625-SuppTable2a
Set type: PubMedID
Association: gene-PubMedID associations by PubMedID of publication reporting gene signature
Measurement: association by data aggregation

Genes (126):
ALDOA, ERBB3, SCNN1A, NDRG1, KRT19, SQLE, CAPG, EGFR, SYNGR2, ABLIM1, CTSD, TOB1, TPD52, MVP, KRT18, CYP2J2, DHCR7, P4HA1, GSN, P2RX1, EMP1, CLDN4, CLK3, DNM2, HEPH,
NHSL3, RAB25, SEMA3F, GAS6, STXBP2, SLC27A2, CYFIP2, HMGCL, AREG, PCCA, EGLN1, MXI1, MUC6, AKAP9, KRT17, DNPEP, FXYD3, COPE, RARRES2, MPI, MSMO1, LDLR, NUP210, SERPINB1, HMGCR,
PGD, ST14, PTPRR, HSD17B7, GBE1, BNIP3L, HPGD, PTPRA, ZNF266, MVD, NFE2, KLF4, GRB7, PLAUR, LDHA, ITGA5, GRM2, SARDH, BIRC3, SULT2B1, NHERF1, EFCAB14, PFKP, DNAJB5, MAPK3,
KLF5, PLOD2, CFTR, PKP2, GPI, CSRP1, PLXNB2, ICA1, CDX2, RALGDS, SERPINA1, HOOK1, DUSP5, CLIC1, SCD, BCKDK, KRT20, MVK, ANG, OAS1, SDC4, GALE, CRYL1, KRT7, UCHL1,
KRT8, CXCL5, PIM1, HPCAL1, ID2, ELF3, ALDOC, PFKFB4, PRKCD, KRT15, MLF2, RRBP1, IDI1, SLC1A4, FDFT1, FBP2, HK2, EFNA1, STAU2, HMGCS1, SERPINB7, TRIM31, EGLN3, FAAH, MB,
LRP10
